impaired smooth muscle contractility
Mus musculus, Mouse Genome Informatics, Mammalian Phenotype annotations of single-gene genotypes

inability or reduced ability of the smooth muscle to shorten or to develop increased tension

Identifier: MP:0000740
Parent terms: is a impaired muscle contractility
Child terms with annotated genes: impaired contractility of urinary bladder detrusor smooth muscle (4); decreased vasoconstriction (22); impaired contractility of intestinal smooth muscle (2)

Genes whose perturbation gives this phenotype (12):
- Chrm2 (cholinergic receptor, muscarinic 2, cardiac): Chrm2<tm1Jwe>/Chrm2<tm1Jwe> PMID:10688600
- Chrm3 (cholinergic receptor, muscarinic 3, cardiac): Chrm3<tm1Mmt>/Chrm3<tm1Mmt> PMID:12486155; Chrm3<tm1Jwe>/Chrm3<tm1Jwe> PMID:11961069; Chrm3<tm1Jwe>/Chrm3<tm1Jwe> PMID:11959688
- Chrm4 (cholinergic receptor, muscarinic 4): Chrm4<tm1Jwe>/Chrm4<tm1Jwe> PMID:11961069
- Dlg1 (discs large MAGUK scaffold protein 1): Dlg1<tm1Jhm>/Dlg1<tm1Jhm> PMID:17172448
- Entpd1 (ectonucleoside triphosphate diphosphohydrolase 1): Entpd1<tm1Djp>/Entpd1<tm1Djp> PMID:17565006
- Irag1 (inositol 1,4,5-triphosphate receptor associated 1): Irag1<tm1Jens>/Irag1<tm1Jens> PMID:15483626; Irag1<tm1Jens>/Irag1<+> PMID:15483626
- Mtmr14 (myotubularin related protein 14): Mtmr14<tm1Ckq>/Mtmr14<tm1Ckq> PMID:30412589
- Myh11 (myosin, heavy polypeptide 11, smooth muscle): Myh11<tm1Peri>/Myh11<tm1Peri> PMID:11715025; Myh11<tm1Peri>/Myh11<+> PMID:11715025
- Nr1h2 (nuclear receptor subfamily 1, group H, member 2): Nr1h2<tm1Djm>/Nr1h2<tm1Djm> PMID:17166844
- Nrtn (neurturin): Nrtn<tm1Jmi>/Nrtn<tm1Jmi> PMID:10069332
- Prkg1 (protein kinase, cGMP-dependent, type I): Prkg1<tm1Hfm>/Prkg1<tm1Hfm> PMID:15483626
- Slc8a1 (solute carrier family 8 (sodium/calcium exchanger), member 1): Slc8a1<tm1Yin>/Slc8a1<+> PMID:10967099

Further genes annotated to more specific terms (23):
- Ncf1 (neutrophil cytosolic factor 1)
- Smtnl1 (smoothelin-like 1)
- Smtn (smoothelin)
- Or51e1 (olfactory receptor family 51 subfamily E member 1)
- Acta2 (actin alpha 2, smooth muscle, aorta)
- Slc3a1 (solute carrier family 3, member 1)
- Cavin1 (caveolae associated 1)
- Ppp1r14a (protein phosphatase 1, regulatory inhibitor subunit 14A)
- Stk39 (serine/threonine kinase 39)
- Adra1a (adrenergic receptor, alpha 1a)
- Mirc32
- Kcna5 (potassium voltage-gated channel, shaker-related subfamily, member 5)
- Il10 (interleukin 10)
- Adra1b (adrenergic receptor, alpha 1b)
- Arhgap18 (Rho GTPase activating protein 18)
- P2ry6 (pyrimidinergic receptor P2Y, G-protein coupled, 6)
- Atp2b4 (ATPase, Ca++ transporting, plasma membrane 4)
- Asic2 (acid-sensing ion channel 2)
- Cav1 (caveolin 1, caveolae protein)
- Fgf2 (fibroblast growth factor 2)
- Apex1 (apurinic/apyrimidinic endonuclease 1)
- Ren1 (renin 1 structural)
- Arhgef12 (Rho guanine nucleotide exchange factor 12)
